Disease: myopathy, epilepsy, and progressive cerebral atrophy
Species: Homo sapiens
Database: GenCC gene-disease validity submissions
Identifier: MONDO:0033619

Genes (1):
- ALG14 (ALG14 UDP-N-acetylglucosaminyltransferase subunit): strong (autosomal recessive, Labcorp Genetics (formerly Invitae)) PMID:745937 PMID:28733338
